Relations of Homo sapiens CCDC18 in MSigDB transcription factor motif sets, through Pathway Commons

CCDC18 has its expression controlled by LEF1; TFAP4.